Set: Neurogenic Hypertension
Species: Homo sapiens
Database: Harmonizome dataset DisGeNET Gene-Disease Associations
Link: https://www.disgenet.org/browser/0/1/0/C0597048
Set type: disease
Association: gene-disease associations curated from genetic association studies
Measurement: genetic association by data aggregation from genome-wide association and other genetic association studies

Genes (18):
- ACE (angiotensin I converting enzyme)
- ACE2 (angiotensin converting enzyme 2)
- ADAM17 (ADAM metallopeptidase domain 17)
- AGT (angiotensinogen)
- ANGPT2 (angiopoietin 2)
- ATP6AP2 (ATPase H+ transporting accessory protein 2)
- BDKRB1 (bradykinin receptor B1)
- COX5A (cytochrome c oxidase subunit 5A)
- COX8A (cytochrome c oxidase subunit 8A)
- CPOX (coproporphyrinogen oxidase)
- DYNLL1 (dynein light chain LC8-type 1)
- HCRT (hypocretin neuropeptide precursor)
- HPGDS (hematopoietic prostaglandin D synthase)
- PTGDS (prostaglandin D2 synthase)
- REN (renin)
- TRPV1 (transient receptor potential cation channel subfamily V member 1)
- UCP2 (uncoupling protein 2)
- VPS51 (VPS51 subunit of GARP complex)
